# protein serine/threonine phosphatase inhibitor activity

Organism: Xenopus tropicalis
Source: Gene Ontology annotations
Aspect: molecular function
Evidence codes: IBA biological aspect of ancestor; IEA electronic annotation

Binds to and stops, prevents or reduces the activity of a serine/threonine protein phosphatase, an enzyme that catalyzes the reaction: protein serine/threonine phosphate + H2O = protein serine/threonine + phosphate.

Genes annotated directly (3):
- pabir2 (PABIR family member 2): enables, IEA; IBA
- pabir3 (PABIR family member 3): enables, IEA
- ppp1r11 (protein phosphatase 1 regulatory inhibitor subunit 11): enables, IEA; IBA

Genes annotated directly: enables, IBA (6):
- ppp1r14b (protein phosphatase 1 regulatory inhibitor subunit 14B)
- ppp1r14a (protein phosphatase 1 regulatory inhibitor subunit 14A)
- ppp1r8 (protein phosphatase 1 regulatory subunit 8)
- ppp1r17 (protein phosphatase 1 regulatory subunit 17)
- ppp1r14c (protein phosphatase 1 regulatory inhibitor subunit 14C)
- ppp1r14d (protein phosphatase 1 regulatory inhibitor subunit 14D)

Identifier: GO:0004865
Parent terms: is a protein phosphatase inhibitor activity
